# Intervertebral Disc Degeneration

Organism: Homo sapiens
Source: miEAA, HMDD precursor

microRNAs (14):
- hsa-mir-10b
- hsa-mir-140
- hsa-mir-155
- hsa-mir-15a
- hsa-mir-17
- hsa-mir-210
- hsa-mir-222
- hsa-mir-27a
- hsa-mir-29a
- hsa-mir-30d
- hsa-mir-494
- hsa-mir-589
- hsa-mir-665
- hsa-mir-93
